Organism: Mus musculus
Source: Gene Ontology annotations
Aspect: biological process
Evidence codes: IBA biological aspect of ancestor; IEA electronic annotation; IMP mutant phenotype; ISO sequence orthology; ISS sequence or structural similarity

Genes annotated directly (3):
- Faap20 (Fanconi anemia core complex associated protein 20): involved in, ISS; ISO
- Poli (polymerase (DNA directed), iota): acts upstream of or within, IMP PMID:17114294 | involved in, IBA; IEA; ISO
- Poln (DNA polymerase N): involved in, ISO

Genes annotated directly: involved in, IEA; ISO (5):
Polk, Mad2l2, Rev3l, Polh, Rev1

Genes annotated directly: involved in, ISS; IBA; IEA; ISO (4):
Sprtn Pcna Primpol Pclaf

Genes annotated directly: involved in, ISS; IEA; ISO (4):
- Dtl (denticleless E3 ubiquitin protein ligase)
- Vcp (valosin containing protein)
- Zbtb1 (zinc finger and BTB domain containing 1)
- Parp10 (poly (ADP-ribose) polymerase family, member 10)

Further genes annotated to more specific terms (6):
Pold1, Pold2, Pold3, Poldip2, Pole2, Polq

GO term: translesion synthesis
The replication of damaged DNA by synthesis across a lesion in the template strand; a specialized DNA polymerase or replication complex inserts a defined nucleotide across from the lesion which allows DNA synthesis to continue beyond the lesion. This process can be mutagenic depending on the damaged nucleotide and the inserted nucleotide.
Identifier: GO:0019985
Synonyms: bypass DNA synthesis
Parent terms: is a DNA damage tolerance; is a DNA synthesis involved in DNA replication
Child terms with annotated genes: error-prone translesion synthesis (10); error-free translesion synthesis (3)
